Organism: Rattus norvegicus
Source: Gene Ontology annotations
Aspect: molecular function
Evidence codes: IBA biological aspect of ancestor; IEA electronic annotation; ISO sequence orthology; ISS sequence or structural similarity

Genes annotated directly (3):
- Atg12 (autophagy related 12): contributes to, IBA
- Atg5 (autophagy related 5): contributes to, IBA | enables, IEA; ISO
- Atg3 (autophagy related 3): enables, ISS; ISO

GO term: Atg8-family ligase activity
Catalysis of the covalent attachment of the ubiquitin-like protein Atg8 family modifier to phosphatidylethanolamine or phosphatidylserine on a membrane.
Identifier: GO:0019776
Synonyms: APG8 ligase activity; Atg8-like ligase activity
Parent terms: is a ubiquitin-like protein ligase activity
